Organism: Homo sapiens
Source: Gene Ontology annotations
Aspect: biological process
Evidence codes: IBA biological aspect of ancestor; IEA electronic annotation; IMP mutant phenotype; ISS sequence or structural similarity

Genes annotated directly (12):
- ADAM17 (ADAM metallopeptidase domain 17): involved in, IMP PMID:36476876
- EPHB2 (EPH receptor B2): involved in, ISS; IEA
- GDNF (glial cell derived neurotrophic factor): involved in, ISS (occurs in floor plate spinal cord region); IEA
- NCAM1 (neural cell adhesion molecule 1): involved in, ISS (occurs in floor plate spinal cord region)
- NELL2 (neural EGFL like 2): involved in, IMP PMID:32198364; IEA
- NFIB (nuclear factor I B): involved in, ISS; IEA
- NRP1 (neuropilin 1): involved in, ISS (occurs in retinal ganglion cell; occurs in optic chiasma); IEA
- PTCH1 (patched 1): involved in, IEA
- ROBO3 (roundabout guidance receptor 3): involved in, IEA
- RYK (receptor like tyrosine kinase): involved in, ISS
- SMO (smoothened, frizzled class receptor): involved in, IBA
- VEGFA (vascular endothelial growth factor A): involved in, ISS (occurs in retinal ganglion cell; occurs in optic chiasma); IEA

GO term: commissural neuron axon guidance
The process in which the migration of an axon growth cone of a commissural neuron is directed to its target in the brain in response to a combination of attractive and repulsive cues.
Identifier: GO:0071679
Synonyms: commissural neuron axon pathfinding
Parent terms: is a axon guidance
